Organism: Homo sapiens
Source: Rat Genome Database disease ontology annotations
Evidence codes: IAGP association of genotype and phenotype; ISS sequence or structural similarity

Genes annotated directly (12):
- ANKRD31 (ankyrin repeat domain 31): IAGP from ClinVar PMID:25741868
- AXL (AXL receptor tyrosine kinase): IAGP from ClinVar PMID:25741868
- BMPR2 (bone morphogenetic protein receptor type 2): IAGP from ClinVar; IAGP from ClinVar PMID:28492532
- BNC1 (basonuclin zinc finger protein 1): IAGP from ClinVar; IAGP from OMIM; IAGP from ClinVar PMID:25741868; 1 more
- BRCA2 (BRCA2 DNA repair associated): IAGP from ClinVar PMID:15131399; IAGP from ClinVar PMID:16683254; IAGP from ClinVar PMID:25741868
- BRIP1 (BRCA1 interacting DNA helicase 1): IAGP from ClinVar PMID:25741868
- FIGLA (folliculogenesis specific bHLH transcription factor): IAGP from ClinVar; IAGP from ClinVar PMID:25741868
- GDF9 (growth differentiation factor 9): IAGP from ClinVar; IAGP from ClinVar PMID:25741868
- NOBOX (NOBOX oogenesis homeobox): IAGP from ClinVar; IAGP from ClinVar PMID:17701902
- NR5A1 (nuclear receptor subfamily 5 group A member 1): IAGP from ClinVar; IAGP from ClinVar PMID:17656604; IAGP from ClinVar PMID:22028768
- PGRMC1 (progesterone receptor membrane component 1): IAGP from ClinVar; IAGP from ClinVar PMID:25741868
- PRDM9 (PR/SET domain 9): IAGP from ClinVar PMID:25741868

Genes annotated directly: IAGP from ClinVar (11):
- AMH (anti-Mullerian hormone)
- AMHR2 (anti-Mullerian hormone receptor type 2)
- BMP15 (bone morphogenetic protein 15)
- FOXL2 (forkhead box L2)
- FSHR (follicle stimulating hormone receptor)
- HFM1 (helicase for meiosis 1)
- MSH4 (mutS homolog 4)
- POLR2C (RNA polymerase II subunit C)
- SMC1B (structural maintenance of chromosomes 1B)
- SOHLH1 (spermatogenesis and oogenesis specific basic helix-loop-helix 1)
- SPIDR (scaffold protein involved in DNA repair)

Disease: primary ovarian insufficiency 16
A primary ovarian insufficiency that is characterized by onset of amenorrhea early in the fourth decade of life, accompanied by elevated follicle-stimulating hormone levels and low estradiol levels and that has material basis in heterozygous mutation in the BNC1 gene on chromosome 15q25.
Identifier: DOID:0080873
Synonyms: genetic non-acquired premature ovarian failure; POF16; premature ovarian failure 16
Parent terms: is a autosomal dominant disease; is a primary ovarian insufficiency
